Organism: Mus musculus
Source: miEAA, miRWalk GO mature

microRNAs (10):
mmu-let-7b-5p, mmu-miR-149-5p, mmu-miR-15a-5p, mmu-miR-181a-5p, mmu-miR-301b-3p, mmu-miR-30e-5p, mmu-miR-340-5p, mmu-miR-541-5p, mmu-miR-7b-5p, mmu-miR-9-5p

microRNA set: GO0031901 early endosome membrane
